Organism: Mus musculus
Source: miEAA, TransmiR Transcription factors precursor

microRNAs (28):
mmu-mir-1943, mmu-mir-291b, mmu-mir-7029, mmu-mir-295, mmu-mir-5623, mmu-mir-6907, mmu-mir-292a, mmu-mir-1983, mmu-mir-6546, mmu-mir-291a, mmu-mir-293, mmu-mir-290a, mmu-mir-6236, mmu-mir-290b, mmu-mir-294, mmu-mir-760, mmu-mir-688, mmu-mir-6955, mmu-mir-5103, mmu-mir-7658, mmu-mir-7070, mmu-mir-8105, mmu-mir-101c, mmu-mir-12191, mmu-mir-7091,
mmu-mir-5136, mmu-mir-1894, mmu-mir-292b

microRNA set: Ctr9
